# SNARE interactions in vesicular transport

Organism: Rattus norvegicus
Source: miEAA, KEGG mature

microRNAs (6):
rno-miR-29c-3p rno-miR-29a-3p rno-miR-298-5p rno-miR-497-5p rno-miR-24-3p rno-miR-29b-3p
